Signature: Bladder_Blaveri05_30genes_TumorDeletions
Species: Homo sapiens
Database: GeneSigDB
Description: Table 4. Deletions in the 98 bladder tumors
Tissue: Bladder
Study organism: Human
Platform: Custom cDNA Array
Source paper: PMID 16203795, Table21

Genes (14):
- AP3S1 (adaptor related protein complex 3 subunit sigma 1)
- CDKN2A (cyclin dependent kinase inhibitor 2A)
- EFNA5 (ephrin A5)
- INSIG2 (insulin induced gene 2)
- KCNJ13 (potassium inwardly rectifying channel subfamily J member 13)
- MLANA (melan-A)
- MSRA (methionine sulfoxide reductase A)
- MYOM2 (myomesin 2)
- PECR (peroxisomal trans-2-enoyl-CoA reductase)
- PTPRN2 (protein tyrosine phosphatase receptor type N2)
- RPP25L (ribonuclease P/MRP subunit p25 like)
- SPAG8 (sperm associated antigen 8)
- TLL1 (tolloid like 1)
- TRPM3 (transient receptor potential cation channel subfamily M member 3)
